establishment of epithelial cell polarity (GO:0090162)
Rattus norvegicus, miEAA, GO Annotations indirect mature

microRNAs (1):
- rno-miR-34c-5p
